# cerebral cortex

Organism: Rattus norvegicus
Source: TISSUES (Jensen lab), experiments channel; confidence from 1 to 5
Aspect: BrendaTissueOBO
Further genes annotated only to more specific terms: 3145

The surface layer of gray matter of the cerebrum that functions chiefly in coordination of sensory and motor information.

Genes annotated directly: confidence 1, Array (133):
- Abcb6 (ATP binding cassette subfamily B member 6)
- Abcc1 (ATP binding cassette subfamily C member 1)
- Adam17 (ADAM metallopeptidase domain 17)
- Adprh (ADP-ribosylarginine hydrolase)
- Ak1 (adenylate kinase 1)
- Ak3 (adenylate kinase 3)
- Akap8 (A-kinase anchoring protein 8)
- Ap1b1 (adaptor related protein complex 1 subunit beta 1)
- Aph1a (aph-1A gamma-secretase subunit)
- Arf6 (ARF GTPase 6)
- Arfgap2 (ARF GTPase activating protein 2)
- Asl (argininosuccinate lyase)
- Atg13 (autophagy related 13)
- Atp2c1 (ATPase secretory pathway Ca2+ transporting 1)
- Atrn (attractin)
- Blmh (bleomycin hydrolase)
- Bmal1 (basic helix-loop-helix ARNT like 1)
- Bpnt1 (3'(2'), 5'-bisphosphate nucleotidase 1)
- Ca4 (carbonic anhydrase 4)
- Cacna1b (calcium voltage-gated channel subunit alpha1 B)
- Cadps2 (calcium dependent secretion activator 2)
- Cdk5 (cyclin-dependent kinase 5)
- Celsr3 (cadherin, EGF LAG seven-pass G-type receptor 3)
- Chka (choline kinase alpha)
- Cs (citrate synthase)
- Ctbs (chitobiase)
- Ctsh (cathepsin H)
- Dgcr6 (DiGeorge syndrome critical region gene 6)
- Dhx36 (DEAH-box helicase 36)
- Dlat (dihydrolipoamide S-acetyltransferase)
- Dpysl4 (dihydropyrimidinase-like 4)
- Echs1 (enoyl-CoA hydratase, short chain 1)
- Egr4 (early growth response 4)
- Errfi1 (ERBB receptor feedback inhibitor 1)
- Fam32a (family with sequence similarity 32, member A)
- Fbxw5 (F-box and WD repeat domain containing 5)
- Fhl2 (four and a half LIM domains 2)
- Fmo1 (flavin containing dimethylaniline monoxygenase 1)
- Foxk2 (forkhead box K2)
- Gabrd (gamma-aminobutyric acid type A receptor subunit delta)
- Galt (galactose-1-phosphate uridylyltransferase)
- Glg1 (golgi glycoprotein 1)
- Gls2 (glutaminase 2)
- Golgb1 (golgin B1)
- Gria4 (glutamate ionotropic receptor AMPA type subunit 4)
- Grk2 (G protein-coupled receptor kinase 2)
- Hibadh (3-hydroxyisobutyrate dehydrogenase)
- Hook1 (hook microtubule-tethering protein 1)
- Jtb (jumping translocation breakpoint)
- Junb (JunB proto-oncogene, AP-1 transcription factor subunit)
- Kcnb1 (potassium voltage-gated channel subfamily B member 1)
- Kcnj11 (potassium inwardly-rectifying channel, subfamily J, member 11)
- Kctd20 (potassium channel tetramerization domain containing 20)
- L1cam (L1 cell adhesion molecule)
- Lin7b (lin-7 cell polarity scaffold B)
- Macroh2a1 (macroH2A.1 histone)
- Madd (MAP-kinase activating death domain)
- Man2c1 (mannosidase, alpha, class 2C, member 1)
- Mapk9 (mitogen-activated protein kinase 9)
- Matk (megakaryocyte-associated tyrosine kinase)
- Mcf2l (MCF.2 cell line derived transforming sequence-like)
- Med1 (mediator complex subunit 1)
- Mgp (matrix Gla protein)
- Mllt10 (MLLT10, histone lysine methyltransferase DOT1L cofactor)
- Mlst8 (MTOR associated protein MLST8)
- Mogs (mannosyl-oligosaccharide glucosidase)
- Mtmr7 (myotubularin related protein 7)
- Mtor (mechanistic target of rapamycin kinase)
- Mydgf (myeloid-derived growth factor)
- Naa15 (N(alpha)-acetyltransferase 15, NatA auxiliary subunit)
- Nfkbia (NFKB inhibitor alpha)
- Nktr (natural killer cell triggering receptor)
- Nop58 (NOP58 ribonucleoprotein)
- Nr1d1 (nuclear receptor subfamily 1, group D, member 1)
- Nr2f6 (nuclear receptor subfamily 2, group F, member 6)
- Nr4a2 (nuclear receptor subfamily 4, group A, member 2)
- Nrdc (nardilysin convertase)
- Nup98 (nucleoporin 98 and 96 precursor)
- Olr59 (olfactory receptor 59)
- Paqr3 (progestin and adipoQ receptor family member 3)
- Pdgfa (platelet derived growth factor subunit A)
- Pdyn (prodynorphin)
- Per2 (period circadian regulator 2)
- Phldb1 (pleckstrin homology-like domain, family B, member 1)
- Pias3 (protein inhibitor of activated STAT, 3)
- Pik3r2 (phosphoinositide-3-kinase regulatory subunit 2)
- Pim3 (Pim-3 proto-oncogene, serine/threonine kinase)
- Pnn (pinin, desmosome associated protein)
- Pnrc1 (proline-rich nuclear receptor coactivator 1)
- Ppp2r5a (protein phosphatase 2, regulatory subunit B', alpha)
- Ppp5c (protein phosphatase 5, catalytic subunit)
- Ppp6c (protein phosphatase 6, catalytic subunit)
- Psmc3 (proteasome 26S subunit, ATPase 3)
- Pttg1ip (PTTG1 interacting protein)
- Rab12 (RAB12, member RAS oncogene family)
- Rab26 (RAB26, member RAS oncogene family)
- Rasa2 (RAS p21 protein activator 2)
- Rbm10 (RNA binding motif protein 10)
- Rev1 (REV1, DNA directed polymerase)
- Rnh1 (ribonuclease/angiogenin inhibitor 1)
- Rpn2 (ribophorin II)
- Sema6b (semaphorin 6B)
- Slc16a7 (solute carrier family 16 member 7)
- Slc24a2 (solute carrier family 24 member 2)
- Slc25a17 (solute carrier family 25 member 17)
- Slc27a1 (solute carrier family 27 member 1)
- Slc37a4 (solute carrier family 37 member 4)
- Slco1a2
- Sri (sorcin)
- St13 (ST13, Hsp70 interacting protein)
- St3gal5 (ST3 beta-galactoside alpha-2,3-sialyltransferase 5)
- Stard3 (StAR-related lipid transfer domain containing 3)
- Sult1a1 (sulfotransferase family 1A member 1)
- Supv3l1 (Suv3 like RNA helicase)
- Synj2 (synaptojanin 2)
- Tbce (tubulin folding cofactor E)
- Tcta (T-cell leukemia translocation altered)
- Tfpi (tissue factor pathway inhibitor)
- Tmem126b (transmembrane protein 126B)
- Tmem59 (transmembrane protein 59)
- Trap1 (TNF receptor-associated protein 1)
- Trim32 (tripartite motif-containing 32)
- Tufm (Tu translation elongation factor, mitochondrial)
- Ube2i (ubiquitin-conjugating enzyme E2I)
- Ube2j2 (ubiquitin-conjugating enzyme E2, J2)
- Uso1 (USO1 vesicle transport factor)
- Vamp1 (vesicle-associated membrane protein 1)
- Vgf (VGF nerve growth factor inducible)
- Vps45 (vacuolar protein sorting 45 homolog)
- Zdhhc5 (zDHHC palmitoyltransferase 5)
- Zfp326 (zinc finger protein 326)
- Zfp692 (zinc finger protein 692)
- Zswim8 (zinc finger, SWIM-type containing 8)

Genes annotated directly: confidence 2, Array (96):
Amd1 Anxa5 Arc Arf5 Atp5f1d Atp9a Bcat1 Camk2n1 Cds1 Clns1a Cnrip1 Cops7a Cplx1 Crip2 Cspg5 Cxcl14 Cyth2 Ddx39b Dhx9 Dusp1 Dync1li2 Eif4h Gabbr1 Gamt Got2
Gps1 Gtf3c1 Guk1 Hadhb Hivep2 Hmga1 Homer1 Hprt1 Hsd11b1 Hspa4 Hspa9 Idh2 Ina Kcnc1 Lin7a Lipa Lrrc59 Mag Map1a Map3k12 Mapk6 Mat2a Mfge8 Mgst3 Mrpl3
Mycbp2 Nap1l4 Ndufaf3 Nefm Nos1ap Nr1d2 Nr4a1 Nucb1 Nudt4 Nxf1 Pafah1b1 Papss1 Phb2 Pin1 Plekhm2 Plekho1 Polr3k Prkar1a Prkcz Psmb6 Pvalb Pygm Ralbp1 Rasl11b Rbbp7
Rgs4 Rtcb Sdc4 Sdha Slc12a5 Slc25a11 Slc25a3 Slc6a8 Smc1a Snd1 Socs7 Srsf11 Srsf5 Stmn4 Tprg1l Txn2 Txnrd1 Ugcg Vamp2 Vdac1 Vmp1

Genes annotated directly: confidence 3, Array (21):
- Tecr (trans-2,3-enoyl-CoA reductase)
- Hba-a2 (hemoglobin alpha, adult chain 2)
- Aplp2 (amyloid beta precursor like protein 2)
- Eef2 (eukaryotic translation elongation factor 2)
- Atp1b1 (ATPase Na+/K+ transporting subunit beta 1)
- Atp2a2 (ATPase sarcoplasmic/endoplasmic reticulum Ca2+ transporting 2)
- Slc1a3 (solute carrier family 1 member 3)
- Id2 (inhibitor of DNA binding 2)
- Slc25a4 (solute carrier family 25 member 4)
- Ldhb (lactate dehydrogenase B)
- Aldoc (aldolase, fructose-bisphosphate C)
- Psap (prosaposin)
- Psmb5 (proteasome 20S subunit beta 5)
- Mpc1 (mitochondrial pyruvate carrier 1)
- Ptgds (prostaglandin D2 synthase)
- Atp6v0c (ATPase H+ transporting V0 subunit C)
- Egr1 (early growth response 1)
- Ckb (creatine kinase B)
- Mdh1 (malate dehydrogenase 1)
- Uqcrfs1 (ubiquinol-cytochrome c reductase, Rieske iron-sulfur polypeptide 1)
- Cox5a (cytochrome c oxidase subunit 5A)

Genes annotated directly: confidence 0, Array (46):
Acadm, Adar, Alad, Apbb3, Arsb, Bacc1, Camk2a, Cbs, Cirbp, Clk3, Cnppd1, Crhr1, Cux1, Dcaf11, Dlg3, Eaf1, Egr2, Ephb3, Epn1, Gjb2, Gna12, Gne, Gpt, Gtf2b, Hps3,
Hr, Id1, Ifitm3, Insyn1, Kcnc4, Kcns1, Kyat1, Lgals1, Lig4, Mark1, Mvd, Ninj1, Pcnx3, Rasa1, Rgs12, Rtf1, Slc6a20a, Slfn5, Sncg, Snrpb, Vip

Identifier: BTO:0000233
Parent terms: part of cerebral hemisphere
Child terms with annotated genes: basal ganglion (3365); cerebral lobe (3397); cerebral cortical neuron (3015)
